SMC3 22415368 ChIP-Seq MEFs Mouse
Mus musculus, Enrichr library ChEA 2022

Study: PMID:22415368
Set type: target genes near binding peaks of a transcription factor in ChIP experiments
Resource: https://maayanlab.cloud/chea3/

Genes (1546):
Mybpc3, Fzd8, Nmur1, Hemk1, Ssbp3, Pde4c, Armcx6, Hey1, Gpc1, Zbed3, Ern1, Limd1, Tgfb3, Spats1, Lrp6, Prr7, Sympk, Dkk3, Mknk2, Nxph4, Arfgap1, Jun, S1pr3, Rrp12, Cnksr3,
Rpl19, Kcnj11, Clec2d, Gp1bb, Plxna2, Dpp10, Pstpip2, Wwc1, Adar, Slc35b2, Sertad4, Gnpda1, Prdm16, Smarcc2, Palm, Efna4, Col1a1, Klhl30, Sirt7, Cxxc5, Pik3ip1, Cthrc1, Glis2, Ccdc158, Rgs16,
Ablim3, Ddx24, Psma1, Nid2, Catsper1, Arvcf, Arfgef1, Rgma, Tspan9, Tmem185b, Apeh, Wbp4, Rassf5, Tiparp, Tnfaip8l1, H6pd, Tmtc2, Rnf38, Slc43a2, Tex22, Slc5a5, Bcr, Zfp36l2, Pex3, Rdh14,
Agr2, Shq1, Aqp8, Elfn2, Fpgs, Cfd, Brd7, Hoxb6, Gpr37l1, Ppargc1a, Rac3, Acss2, Cdk3, Tomm40l, Grem2, Brf1, Fem1a, Pappa2, Rhob, Hrct1, Dyrk3, Plk2, Tgfbr3, Cyp2w1, Timm22,
Bcl2l11, Gprc5b, Rabif, Stat4, Trib2, Gbp5, Ctrl, Pyroxd1, Mnd1, Zbtb39, Prickle1, Tspyl1, Nme1, Bcl6b, Fam151b, Gnai3, Noc3l, Als2, Klhl22, Snap29, Kcnma1, Hs3st3b1, Artn, Khdrbs3, Slc35b1,
Egr3, Qrfp, Zc3h4, Cdkl4, Cmtm5, Robo1, Acbd4, Abcc8, Grifin, Ankrd40, Krr1, Rab3ip, Lsm2, Dusp23, Adm, Fbxo32, Lpxn, Mmp17, Mark2, Hsd17b14, Xylb, Asap2, Cd63, Rabac1, Mrs2,
Cimap1d, Gpr153, Clec1b, Cripto, Cplx2, Zmiz1, Fbxl13, Klhdc4, Dhrs3, Cbx6, Gdf15, Atp6v0c, Mgat5, Sema3c, Klf4, Nr2f1, Prkca, Sco2, Gpr82, Dnajc27, Rhod, Gpr87, Slc1a4, Hes1, Ints1,
Fat4, Pdgfrl, Gata3, Acin1, Ldhd, Rpl13a, Bop1, Traf2, Rpl10a, Magi3, Ap1g2, Eif2d, Apoe, Trpv2, Sema4c, Psmd11, Kif20b, Rexo1, Sema3g, Cirbp, C1qtnf9, Rin1, Asb15, Pycard, Scn2b,
Coxfa4l2, Sack1d, Klhl7, Plxdc2, Ccbe1, Postn, Rdh11, Pdhb, Akap8l, Ehbp1l1, Nagpa, Igfbp1, Psors1c2, Ptger1, Smtn, Rxfp2, Polr1e, Eef1e1, Myof, Got1l1, Kcne2, Slc67a1, Man1c1, Ryr1, Dzip1,
Ust, Spred1, Fn1, Vgf, Ccin, Lix1, Nhlrc1, Vegfa, Tmem200a, Napg, Ppp1r10, Rpl7l1, Fntb, Phc2, Fgd6, Smg7, Sema7a, Abcb8, Hao1, Akt1, Plekhb1, Parl, Cst6, Lcn12, Cuedc2,
Tjp3, Zc3h12a, Pcdh1, Ttc9b, Spats2l, Caly, Kcnc1, Chrdl2, Golt1a, Lrrc15, Spen, Gli1, Fabp5, Znhit3, Tcp11, C1ql3, Nhp2, Cdh23, Uevld, Mtfmt, Sphk1, Bod1, Enpp5, Fabp12, Barx2,
Plrg1, Twsg1, C1qtnf6, Tuba1c, B9d1, Ramp2, Bptf, Nfe2, Hook2, Trnp1, Pdlim5, Slc6a4, Rasa3, Ppid, Fbxl15, Sema3d, Lrch1, Samd4b, Rnf43, Elfn1, Nfil3, Gtpbp4, Casq1, Coil, Pick1,
Naglu, Wnk1, Gata6, Loxhd1, Serp2, Snrpf, Pdlim2, Gsk3a, Cd9, Dpf1, Gas1, Rbpms, Snai2, Elane, Ikzf2, Rps20, Cep63, Relt, Sik1, Flrt2, Fhod3, Actb, Fgf18, Tpsg1, Ercc1,
Dmpk, Irgq, Klf10, Spsb4, Bbc3, Bambi, Aftph, Rpl24, Edar, Dact1, Ppil1, Suox, Runx1, Upk1a, Id2, Pax8, Echdc1, Pcdh12, Mmaa, Tgm2, Sntg2, Tesk2, Hapln1, Prr5l, Dact3,
Polm, Ccl2, Mtmr9, Rpl28, Rnf17, Stxbp2, Unc5c, Pkn3, Psmc3ip, Pigc, Dusp6, Tpm1, Tcea2, Pate4, Wdr70, Gdf11, Ermp1, Ap1b1, Irs1, Pafah2, Map2k1, Crocc, Wrnip1, Dennd2a, Nfatc4,
Cep164, Arl4c, Lrrc26, Lcorl, Hmg20b, Ache, Cdh11, Hs6st1, Jag1, Nudt2, Plbd2, Tnnt3, Slc39a14, Ube3b, Tm4sf5, Smarcd1, Sesn3, Trappc5, Mb, Dok4, Nkain2, Fen1, Wnt5a, Ccdc42, Crim1,
Stx18, Ddn, Nos3, Ccl1, Ush1g, Zyx, Mlst8, C5ar1, Slc26a2, Rpl6, Cacna1i, Tmem50a, Tmem82, Egr1, Rfx7, Mllt3, Dnajc25, Tusc2, Retsat, Slc4a9, Trib1, Timp2, Fig4, Lyl1, Zdhhc19,
Cd80, Birc7, Mllt1, Ssh2, Apob, Polr3k, Mrpl16, Pde8a, Rspo3, Rft1, Vip, Ass1, Wnt7b, Nog, Bicd2, Arf6, Tsc22d3, Atoh8, Ttll11, Mgst3, Xtbd1, Casq2, Prdm8, Dlk2, Gemin8,
Pipox, Mnat1, Pkp4, Atp11a, Cyp46a1, Afmid, Rspo2, Hcrt, Ppox, Dot1l, Glipr1l1, Psma3, Gpr135, Bcl9l, Ngfr, Csf2, Bbs10, Xylt1, Slc9a4, Slamf8, Wnt1, Pml, Tyw2, Mertk, Zscan20, Bcl2,
Tmem8b, Iah1, Axin2, Thbd, Csf3, Klhl11, Cpeb1, Vta1, Steap1, Aqp6, Myo7a, Phospho1, S1pr1, Pgap2, Camk2g, Tnfrsf21, Capn11, Sh3rf3, Mapkapk3, Mrpl33, Amotl2, Tekt5, Ficd, Drc8, Cdk13,
Oaz1, Gng7, Atpaf2, Rps6kc1, Enc1, Midn, Dlx5, Trip4, Leng9, Gjd3, Bcl11b, Igfbp5, Tssc4, Amz2, Lrrc10, Gulp1, Galp, Ccl7, Dusp1, Cebpa, Rnh1, Siae, Tmem107, Frmd6, Parp10,
Nuak1, Ppp1ca, Ell2, Tnfsf4, Ptpn9, Opn5, Cmtm3, Llgl1, Gtf2f2, Wnt7a, Grik4, Proc, Acrbp, Cdc42se2, Notum, Acsf3, Rnf20, Sox15, Med23, Tmem182, Mid1ip1, Muc13, Tmc4, Fbxw10, Slc16a11,
Ccdc146, Sell, Arpp19, Cab39, Tac4, Nup133, Rrbp1, Pola2, Slc3a1, Cep250, Socs1, Errfi1, Hivep1, Vegfc, Grb14, Rbm45, Ccl17, Trim31, Kctd18, Mkks, Cacybp, Cacna1c, Npc1, Polq, Dhx58,
Gsta4, Sox11, Bhlhe22, Slco3a1, Kctd11, Ncor1, Pcdh10, Apobec4, Epha4, Rtn4, Fmnl1, Pip5k1a, Glod5, Myg1, Cd7, Cacna1s, Hoxb5, Tmpo, Ndst1, Aanat, Col27a1, Kcnq3, Nherf1, Plekhg5, Slit2,
Klhdc10, Pex7, Bhlhe40, Orai1, Col6a2, Ubl3, Top1mt, Ifitm2, Nfatc2ip, Cstf3, Rrm2, Btbd16, Myocd, Matn4, Aadat, Erh, Itga3, Irf2bp2, Atl2, Hsd11b2, Slc44a3, Ebf4, C1qbp, Ano3, Dlx2,
E2f8, Kbtbd13, Fanca, Ambp, Gadd45b, Hs3st1, Nppc, Fance, Cyb5d1, Pnkd, Inpp1, Reg4, Smug1, Gabrb2, Scn1b, Cd200r1, Ahnak, Gsg1, Tmem41b, Lctl, Birc5, Ppm1j, Smad6, Xirp1, Rtkn2,
Timeless, Chrna3, Vill, Cdh10, Cntnap1, Fev, Colec10, Adamts14, Pdxdc1, Mrpl38, Spp1, Tbc1d4, Rpp14, Uqcrc2, Smarcd3, Dkk2, Rxfp3, Plcl1, Grk5, Nceh1, Trim65, Wnt8a, Stat6, Map3k8, Cryba2,
Wnt3a, Thbs1, Daam1, Ckb, Tnip2, Aqp7, Ptpn2, Tia1, Dhx16, Ttc21b, Sost, Arrdc3, Atp1b1, Adora2b, Flt3, Calca, Faf2, Hoxa13, Fut8, Dync1li2, Ccnd1, Slc7a7, Pex26, Crb2, Ddx23,
Plxnb2, Cndp2, Cx3cr1, Rtn4rl2, Adam15, Tlk1, Pknox2, Crls1, Igf1r, Nes, Cldn11, Ppy, Nfkbia, Higd2a, Ccdc110, Plcb1, Rce1, Med11, Cd164l2, Arid1a, Ube2q1, Sort1, Dcp1b, Lrrc59, Bmp6,
Foxc2, Rffl, Mc5r, Kcnq5, Eln, P2rx1, Ptprg, Cdkal1, Ptger3, Ift54, Plekhg2, Greb1, Tanc2, Polr3h, Mttp, Pdzrn3, Top3b, Esr2, Mrpl28, Rufy4, Aldh18a1, Morn3, Chpf, Tgfb1i1, Chrna1,
Nek10, P2rx5, Cebpb, Tpsb2, Nadk, Pmf1, Adamts8, Nptxr, Dnase1l3, Nop10, Ndufs7, Scn5a, Clu, Adcy2, Sh3glb1, Gnptab, Gpr18, Arpc3, Ltbp2, Rap2b, Tmem88, Sys1, Stag1, Spata20, Bcdin3d,
Hoxc8, Gja1, Cpt1a, Eif1b, Cd47, Kcnh1, Mapkapk5, Itsn1, Os9, Best1, Fam43a, Lipg, Mrpl39, Cfap184, Nup160, Ifit2, Tll1, Mxd1, Sox4, Ndufv2, Ddx46, Pmm1, Ccdc80, Rgs2, Fignl1,
Cpne2, Ifna13, Sacm1l, Atxn3, Csf2rb, Rnf141, Htra4, Ndufv1, Gpx8, Rap2c, Bax, Ier5, Rnf169, Npm3, Dennd4b, Ppp2r2a, Lpin3, Prkrip1, Lsg1, Sec14l1, Nucks1, Ankrd39, Baiap2, Fzd5, Cant1,
Trio, Tom1l2, Cnih2, Nfe2l1, Nfkbil1, Ttpal, Slc2a4, Ggt7, Ntrk2, Mn1, Lactb2, Cln3, Fxyd3, Mapk9, Msh4, Pign, Ttf2, Myc, Sema6a, Ddx41, Mme, Sdhb, Tulp3, Btbd2, Bcl6,
Tpd52l1, Lrrc2, Lox, Eef2, S1pr4, Plxdc1, Syvn1, Mdga1, Hcn1, Ddr1, Cyb561d1, Cnn2, Pelp1, Nudt6, Snrpa1, Rtel1, Txn2, Igsf8, Wtap, Ephb6, Sf3a3, Zp3, Ypel2, Smagp, Ctnnbip1,
Gabpb2, Fjx1, Dtna, St6galnac4, Ncan, Synm, U2af2, Rtn4rl1, Mxd3, Aif1, Stk17b, Hes7, Vars2, Slc4a8, Plagl2, Wipf2, Haao, Erlin2, Tpra1, Nuak2, Ssbp4, Wdr41, Dusp5, Armc7, Htr1a,
Spc24, Vmo1, Pfn3, Dtx4, Vim, Mrm1, Sfrp2, Tcf7l2, Stx16, Nxn, Rftn1, Tbcc, Cebpe, Atad2b, Barhl2, Cry1, Dera, Wdr83, Hsd17b3, Pla2g10, Hic1, Abcc5, Ss18l1, Slc17a6, Socs3,
Hspb9, Tmem216, Ergic2, Ankrd44, Ly6d, Tmem108, Fgf17, Fbxo30, Tbkbp1, Pds5a, Wasf1, Spz1, Bmp1, Reps1, Lgr6, Rimbp3, Atad1, Klf16, Tagln, Ncf4, Dcaf11, Dll1, Rarres1, Ccdc81, Snupn,
Rrp1, Stc1, Cabin1, Spry1, Cdx1, Rnd3, Cd164, Col14a1, Pitpnc1, Pcdh20, Bms1, Pbld1, Tnfaip8l2, Tmem11, Glis1, Asb6, Ggt5, Med4, Taar9, Plagl1, Mei1, Tnfrsf11b, Naa25, Actn1, Htr6,
St3gal1, Taf15, Hgfac, Ap4e1, Mlf2, Trim8, Agfg1, Adamtsl2, Tctn3, Robo2, Apoa1, Corin, Ak1, Mylk4, Irf2bp1, Tctn1, Commd8, Prnd, Ank2, Fam162b, Paxip1, Esrp2, Tsc2, Puf60, Rnf215,
Padi2, Mro, Igsf3, Fzd7, Chmp6, Ablim2, Gusb, Anapc16, Mtrf1l, Dpy19l1, Scrn2, Cebpd, Col3a1, Timm10, Rrp7a, Adamts17, Ap1m2, Gpr4, Klhdc9, Ppp1r3c, C2cd4d, Pepf, Ndufa2, Ednra, Iscu,
Ppt2, Arid1b, Hsd17b6, Ntf3, Ip6k3, Adnp, Osr2, Ramp3, Bfsp1, Arhgap30, Art4, Kif26a, Elovl3, Ccnb1ip1, Elp3, Tprn, Hipk4, Slc35e4, Atxn7l3, Dync1h1, Grn, Elk3, Elf3, Hivep2, Mgat5b,
Itih1, Slc4a4, Phyhd1, Mylk2, Htra3, Asap3, Tgif1, Cd207, Psmc4, Serpinb9, Gbp3, Dmrta1, Cep55, Pcdh18, Ptprs, Pmp22, Tnr, Tmem14a, Mtmr10, C2cd4b, Lgals7, Ermn, Inhba, Fbp2, Asb4,
Nfe2l2, Ovca2, Zfr, Ndor1, Itpk1, Rpl38, Sox2, Scg5, Col6a1, Nrp2, Tbl1x, Stoml2, Otos, Arhgap22, Mpnd, Rfesd, Rplp0, Phlda1, Gna14, Baalc, Gipc3, Syngr1, Zeb2, Atf3, Mbnl1,
Fadd, Dusp16, Gjb2, Mapkbp1, Opa1, Fmc1, M6pr, Best3, Ntn5, Mrpl23, Tmem158, Shbg, Ankrd50, Mast4, Oma1, Prlh, Tnfaip3, Il17rc, Ahi1, Emilin1, Cwh43, Calm1, Creb3l1, Mrps14, Pdcd4,
Lgals2, Lrrc24, Prpf38b, Spsb1, Nhej1, Uckl1, Duoxa1, C1qc, Klhl12, Stk25, Csf1, Ahdc1, Tomm40, Gng8, Snx18, Xpo7, Npw, Ankrd46, Cnnm2, Spry2, Evx2, Ankrd13b, Smndc1, Aip, Slc25a39,
Clec18a, Gtf3c6, Hint3, Sigmar1, Mtmr3, Arhgdia, C2cd4a, Wrap53, Snrpd3, Rhoq, Tmcc1, Ccdc88c, Cdh24, Id3, Kifap3, Adra2a, Apba1, Setbp1, Timp3, Fut7, Hscb, Pdik1l, Pappa, Nkiras2, Pold4,
Npr3, Baz1b, Rps19bp1, Pcdh9, Lmx1b, Igfbp4, Cdc42ep2, Pid1, Bloc1s3, Cdc37, Prdm1, Gnb5, Zswim7, Tbc1d7, Eif3f, Egr2, Kctd16, Ahr, B4galt7, Sema5b, Rab32, Adamts1, Fbxo6, Urod, Unc5b,
Chsy1, Efna5, Samd5, Lrp1, Zbtb45, Calr, Rbm34, Foxa1, Adcy4, Myo1e, Rprm, Smc3, Hapln4, Ascc1, Kif26b, Sh3gl1, Nol7, Rasd1, Cimip2b, Ptpn7, Tbc1d21, Polr3e, Ddah2, Iqgap2, Tnni3,
St6galnac6, Plcg1, Zer1, Sdad1, Abtb2, Atp1a1, Ramp1, Ybx2, Il17b, Cyp1b1, Tnnt1, Nek4, Gdf6, Slc17a7, Xrcc5, Tmem151b, Keap1, Dnajc5g, Prdx1, Osr1, Lrrn3, Syt17, Plin1, Nts, Cs,
Mtf1, Serpina11, Gcg, S100a7a, Sipa1l1, Socs2, Mrpl52, Ralbp1, Vamp1, Nags, Psmc3, Tektl1, Gadd45g, Pink1, Tmeff1, Ccdc24, Sh3pxd2b, Cyp26b1, Zc3h8, Slc25a19, Snta1, Adam8, Ptprf, Sorcs2, Fbxo11,
Jph2, Tspan1, Ezr, Scpppq1, Spred2, Ngdn, Psmb4, F3, Cldn15, Cry2, Mcts2, Baz2a, Arf1, Col5a2, Ndufa7, Gucy2f, Btg2, Ccdc88b, Col25a1, Cyp2u1, Oxct1, Adamts6, Gbx1, Nek2, Wnt9a,
Ndufs4, Dbr1, Ror1, Asgr1, Med13, Cdkn1a, Cxcr1, Gse1, Rpl27, Hspg2, Cpn2, Smad3, Tmem204, Clcf1, Nsfl1c, Dsel, Ccdc121, Pnliprp2, Trpm1, Slc9a1, Ggcx, Dpm2, Clptm1, Chit1, Ptp4a3,
Sox9, B3gat2, Myoz1, Optc, Zfp36l1, Sox6, Igfbp3, Inhbb, Ghr, Brms1l, Ranbp3, Pik3r1, Egfr, Grpel1, L3mbtl3, Col23a1, Astl, Vstm2l, Arl4a, Chrnd, Sh3pxd2a, Eri1, Fads2, Ext1, Fam98b,
Nrp1, Tmem109, Rae1, Hoxa3, Slc2a3, Chst13, Acp2, Ephx1, Ghrh, Chrm5, Abra, Cpe, Fgfbp3, Anxa9, Ing5, Eif4e3, Tatdn1, Mrps23, Dpys, Csgalnact1, Olfml3, N4bp2l2, Gjc2, Igsf6, Eml2,
Fam107a, Gna15, Mfhas1, Gria2, Fem1c, Dus1l, Rnf122, Edn1, Mtg1, Adat1, Mybl1, Nr1h3, Pak1ip1, Egfl8, Fbxo42, Dnpep, Sec31b, Nptn, Carhsp1, Robo3, Srgap1, Mars2, Arhgef17, Afap1, Tubb3,
Slc39a10, Nup50, Lgi4, Pop4, Cox6a2, Amn, Abcc4, Ccdc124, Nutf2, Ltb, Ctbp1, Jagn1, Pkhd1, Cdk17, Col12a1, Syt6, Scn3a, Timcc, Slc7a6, Steap4, Aoc2, Ctnnd1, Erap1, Tmem221, Grin2c,
Rasgef1c, Tap2, Sec16a, Cox5a, Slc9a8, Dcaf8, Rnf126, Kcnj9, Cdc6, Adra2b, Hdac7, Cilp2, Bmp15, Tmed2, Gnat1, Ccr7, Rasgef1b, Vps11, Diras2, Cpsf1, Rsad1, Cotl1, Xkr5, Ppfia4, Plcb2,
Actr1b, Foxj1, Lrrc4c, Olfml2a, Phlpp1, Gpd1, Teddm1a, Stk11, Marveld1, Adamts2, Fgfr2, Nedd4l, Efnb2, S100z, Irf9, Arrdc2, Irf7, Fmo2, Dvl2, Crygs, Phospho2, Ncapg, Lyzl6, Dlx3, Cdh13,
Cdk5rap3, Dmap1, Rdh10, Cmya5, Slc39a13, Fcer1g, Dcxr, Cdc16, Plec, Vcan, Eif3g, Cited2, Ms4a10, Adamtsl5, Matn1, Plekho2, Tekt4, Rpp30, Traf7, Rab13, Mmp8, Ulk3, Cpne8, Pip5k1c, Ints7,
S100a6, Tbx15, Gpr108, Scube1, Pth2r, Eeig2, Eny2, Ctnnb1, Dhrs1, Ehmt1, Fndc3b, Eif5b, Nat9, Scai, Iqub, Asphd1, Pip5kl1, Hmbox1, Hnrnpul1, Traf5, Megf10, Hoxb8, Stx3, Lyrm7, Rab27b,
Gab1, Chmp7, Wfdc5, Sp2, Zc3h10, Mettl13, Hey2, Cdh5, Btg1, Cd300lg, Cd200, Gopc, P4ha1, Commd4, Btnl9, App, Nt5c, Wdr18, Atr, Pdlim7
